Organism: Homo sapiens
Source: ChEA3, ARCHS4 co-expression library
Content: the 300 genes whose expression follows the factor's most closely across public RNA-seq samples

Co-expressed genes (300):
NR4A2, RGS1, CREM, TMEM52B, NR4A3, RGCC, USP36, C1QB, GPR183, RGPD5, MS4A7, OLR1, CRYBA2, BTG1, ZFP36, GADD45B, SLC11A1, PER1, SCG5, SELENOK, NR4A1, CSRNP1, CFC1, SLC2A5, HBEGF,
SAMSN1, RHBDF2, ELL2, YPEL5, C1QA, RANBP2, MAP3K8, CD83, PLK3, GCG, SARAF, REL, JUNB, MS4A4A, NENF, SLC16A10, ELAPOR1, ADGRD2, SGK1, TTR, VSIG4, RHBG, GC, PDK4, WHAMM,
CATIP, RNF125, DUSP1, FCER1G, ADAP2, PCDHGA8, LAIR1, CABP4, RNASEK, AMD1P4, RGS2, INGX, RNASET2, TAMALIN, CD99, RHOH, LETM2, OR7D2, CSF2RA, HAMP, TREM2, HLA-DRB4, TCF23, C5AR2, PCSK1N,
CHMP1B, GPX1P1, CXCL16, TLCD2, MBOAT4, SH3TC1, ATP1A4, KRT42P, PRR19, EIF1, CORO7, ZNF774, IZUMO2, MPV17L, SLC25A19, NPFFR1, TMEM176B, BEST1, TRIM73, PPP5D1P, SRA1, TMEM176A, PCSK2, MORN3, CCDC200,
HSCB, TMEM266, CYSTM1, SIGLEC10, NFKBID, TMEM236, ZNF713, SLC52A1, VENTX, CATSPERG, PKD1L2, CCR4, MRLN, RASSF4, PALD1, AP4S1, CH25H, SAT1, RILPL2, C1QC, MOGAT3, PDE4C, PLA2G4C, FEV, SLCO2B1,
MYL10, CLN8, OLA1P3, TSLIG3C, APOE, KCNK16, H3-3B, HERPUD1, CA5A, HDGF, AKAP13, ELL2P1, NMTRS-TGA3-1, IGHD1-1, IGHD1-14, IGHD1-20, IGHD1-26, IGHD1-7, IGHD1OR15-1A, IGHD1OR15-1B, IGHD2-21, IGHD4-11, IGHD4-17, IGHD4-23, IGHD4-4,
IGHD4OR15-4A, IGHD4OR15-4B, IGHD5-12, IGHD5-18, IGHD5-24, IGHD5-5, IGHD5OR15-5A, IGHD5OR15-5B, IGHD6-13, IGHD6-19, IGHD6-25, IGHD6-6, IGHD7-27, IGHVIII-22-2, TRBD1, TRDD1, TRDD2, TRDD3, TRIM60P10Y, ELOCP4, NOTO, ZNF793, IGHD3OR15-3A, IGHD3OR15-3B, ZNF385C,
SCIN, KRTAP5-14P, TSPY21P, ELOCP13, MAP3K15, ZNF556, FAM221A, LEPROTL1, ERLN, HAUS3, LTC4S, ZNF788P, YWHAEP2, PLTP, BNIP3P37, LHFPL5, WNT4, TSPY16P, MTND3P3, ZBTB8B, PRXL2C, IGHD2OR15-2A, IGHD2OR15-2B, RAB20, FOS,
SMIM24, SLC26A8, NUGGC, HSPA7, ASTL, ELOCP9, FBXW10, OSM, MCOLN1, ZNF665, ZNF716, MRPS17P1, CDY8P, JMJD1C, HAVCR2, ZNF674, KIR3DX1, HLA-DRB1, LY86, FGD4, RPL32P1, SIGLEC11, SPATA6L, SLC7A8, AIF1,
HLA-L, RSPH10B2, TM4SF4, CYP27C1, BCAS4, CEACAM22P, SYAP1, MTND3P20, CHGB, CNBD2, CYP20A1, CYP4F8, U2AF2, TECRP1, TMEM78, CCNH, DAGLB, OTUD6A, OR6C74, SH2D6, ICOSLG, ADAM28, HCAR1, POLN, GTF2IRD2,
CHRM5, VDAC2P3, TSC22D3, SSR4, PLEKHD1, NIM1K, MS4A10, TNFAIP3, OR1B1, CYLD, OR9I1, MTA2, COX6B2, RSPH10B, PPP1R10P1, GLB1L3, SLC25A45, FTH1P4, CHD1, NPIPB11, SACK1F, ARFGEF3, KIF6, PRPF19, FAM20A,
FAM153CP, HLA-H, CD69, GLB1L2, XKR5, GSTO2, SLFN12L, USP5, LRRC74B, LRRC59, VSIG1, LY6G5B, IDO2, TSPYL2, PKD2L2, KLC3, VMO1, PTGER4, RNF149, TSPAN10, BCL2L14, IGKV2D-36, SHISAL2A, SNX9, GANAB

Transcription factor: ZNF331 (zinc finger protein 331)
